hyperforin
Homo sapiens, Probes & Drugs

Targets (15):
- ALOX5 (arachidonate 5-lipoxygenase): inhibitor
- CYP3A4 (cytochrome P450 family 3 subfamily A member 4): biochemical pActivity 5.64
- DLAT (dihydrolipoamide S-acetyltransferase): biochemical pActivity 6.24
- FTL (ferritin light chain): biochemical pActivity 4.55
- MAPT (microtubule associated protein tau): biochemical pActivity 4.75
- NR1I2 (nuclear receptor subfamily 1 group I member 2): agonist; biochemical pActivity 7.6; cellular pActivity 7.57
- PTGES (prostaglandin E synthase): biochemical pActivity 6.0
- PTGS1 (prostaglandin-endoperoxide synthase 1): inhibitor
- PYGM (glycogen phosphorylase, muscle associated): inhibitor
- SIRT1 (sirtuin 1): biochemical pActivity 4.82
- SIRT2 (sirtuin 2): biochemical pActivity 4.55
- SLC6A2 (solute carrier family 6 member 2): biochemical pActivity 5.7
- SLC6A3 (solute carrier family 6 member 3): biochemical pActivity 5.7
- SLC6A4 (solute carrier family 6 member 4): biochemical pActivity 5.7
- TRPC6 (transient receptor potential cation channel subfamily C member 6): activator
